positive regulation of inositol 1,4,5-trisphosphate-sensitive calcium-release channel activity (GO:0031587)
Homo sapiens, miEAA, GO Annotations indirect mature

microRNAs (37):
- hsa-miR-1249-5p
- hsa-miR-4740-5p
- hsa-miR-1269b
- hsa-let-7b-5p
- hsa-miR-6129
- hsa-miR-324-5p
- hsa-miR-7-5p
- hsa-miR-6127
- hsa-miR-26b-5p
- hsa-miR-149-3p
- hsa-miR-421
- hsa-miR-6133
- hsa-miR-3120-5p
- hsa-miR-6731-5p
- hsa-miR-16-5p
- hsa-miR-9500
- hsa-miR-6760-3p
- hsa-miR-17-5p
- hsa-miR-1288-3p
- hsa-miR-6797-5p
- hsa-miR-4728-5p
- hsa-miR-6883-5p
- hsa-miR-4515
- hsa-miR-106b-5p
- hsa-miR-6785-5p
- hsa-miR-6873-5p
- hsa-miR-21-5p
- hsa-miR-4510
- hsa-miR-6760-5p
- hsa-miR-4784
- hsa-miR-298
- hsa-miR-3150b-3p
- hsa-miR-6130
- hsa-miR-8085
- hsa-miR-93-5p
- hsa-miR-5197-3p
- hsa-miR-1269a
